Organism: Saccharomyces cerevisiae S288C
Source: Saccharomyces Genome Database phenotype annotations

Genes whose perturbation gives this phenotype (10):
- SHR3 (Shr3p): null, classical genetics PMID:9409822; unspecified, classical genetics PMID:5541525
- BLI1 (Bli1p): null, classical genetics PMID:23547030
- ECM8 (Ecm8p): null, classical genetics, increased resistance to amino acid analogs canavanine, thialysine and AZC PMID:33082270
- VAB2 (Vab2p): null, classical genetics PMID:23547030
- KXD1 (Kxd1p): null, classical genetics PMID:23547030
- LYP1 (lysine permease): unspecified, classical genetics PMID:5964978
- LYS20 (homocitrate synthase LYS20): overexpression, classical genetics, aminoethylcysteine is a lysine analog PMID:8923736
- BLS1 (Bls1p): null, classical genetics PMID:23547030
- CNL1 (Cnl1p): null, classical genetics PMID:23547030
- SNN1 (Snn1p): null, classical genetics PMID:23547030

Phenotype: resistance to chemicals: increased (L-thialysine)
Parent terms: is a resistance to chemicals: increased
